Gene list: Prothrombin thrombophilia
Species: Homo sapiens
Database: Enrichr library Rare Diseases AutoRIF ARCHS4 Predictions
Set type: genes associated with a disease
Resource: https://amp.pharm.mssm.edu/geneshot/

Genes (200):
SLC17A2 C4BPA APOA2 HNF4A HLF HPR UGT2B15 CP CPN1 APOC4-APOC2 ANG UGT1A4 GBP7 SAA4 MASP2 CYP2C9 CYP4A11 SERPINA5 CFHR4 HRG ORM1 CYP2D6 C2orf72 HPX G6PC1
SLC27A5 ASGR2 SERPINA1 UGT2B4 FMO5 HAO2 HGD C2 CFHR2 MLXIPL APOB ABCC6 ALDH8A1 PROC CFH CYP2E1 APOC2 LRG1 F7 F5 ITIH4 DMGDH SERPINA7 SMLR1 ITIH3
FGG C4B C3P1 ADH6 FGL1 ENTPD5 PIPOX F13B TDO2 C3 C6 C4A GCKR SERPINC1 KNG1 HAO1 ABCC2 CYP2C8 RP5-966M1.6 F10 HPD GLYCTK SLCO1B1 BPIFB2 APOM
RP11-404G16.2 CPN2 AGT SERPINA10 HGFAC CYP4A22 SARDH SLC25A47 TMPRSS6 AMBP SLC22A1 LPA RGN APOC3 C4B_2 ACOX2 F2 SULT2A1 AGMAT A1BG AKR1C4 TM4SF5 UGT1A1 SERPINF2 APCS
CYP8B1 APOF A1CF BHMT2 SLC38A3 ASGR1 ABCG8 CFHR3 SEC16B FGB INHBC ADH4 ITIH2 SLC13A5 CFB CFI MTND4P20 HPN IGFBP1 ALDH4A1 ADH1A PLG HYAL1 FTCD SLC2A2
RP11-407N17.3 PAH MST1P2 ORM2 UGT2B27P SDS GYS2 AHSG CPB2 ARG1 HSD17B6 AGXT TF HP AOX1 CFHR5 RP4-608O15.3 EHHADH NR1H4 A2M ITIH1 ANGPTL3 C5 PCSK6 APOH
SLC22A7 TFR2 GJB1 OTC C9 TAT MBL2 RDH16 SERPINA3 UROC1 AMDHD1 NR1I2 DPYS ABCB4 CYP2B6 SERPINA11 RELN VTN UGT2B7 AFM CFHR1 KLB FGA BAAT MAT1A
GPC3 MST1 C4BPB F11 ABCB11 F9 ABCG5 ACOT12 SEMA4G PRODH2 C8B UGT2B10 ACSM5 PON1 FMO3 SERPIND1 SERPINA4 PLGLB2 ACSM2A HNMT C8A APOA5 ALB ACSM2B APOC1
